GO term: chitin localization
Species: Candida tropicalis MYA-3404
Database: Gene Ontology annotations
Description: A process in which chitin is transported to, or maintained in, a specific location.
Identifier: GO:0006033
Synonyms: chitin localisation; establishment and maintenance of chitin localization
Parent terms: is a polysaccharide localization
Aspect: biological process
Evidence codes: IEA electronic annotation

Genes annotated directly (2):
- CDC10 (septin): acts upstream of or within, IEA
- CDC11 (septin): acts upstream of or within, IEA
